GO term: positive regulation of adenylate cyclase-activating G protein-coupled receptor signaling pathway
Species: Sus scrofa
Database: Gene Ontology annotations
Description: Any process that activates or increases the frequency, rate or extent of an adenylate cyclase-activating G protein-coupled receptor signaling pathway.
Identifier: GO:0106071
Synonyms: positive regulation of adenylate cyclase-activating G-protein coupled receptor signaling pathway
Parent terms: is a positive regulation of G protein-coupled receptor signaling pathway; is a regulation of adenylate cyclase-activating G protein-coupled receptor signaling pathway
Regulates: positively regulates adenylate cyclase-activating G protein-coupled receptor signaling pathway
Aspect: biological process
Evidence codes: IEA electronic annotation

Genes annotated directly (2):
- GSK3A (glycogen synthase kinase 3 alpha): involved in, IEA
- POMC (proopiomelanocortin): involved in, IEA
